Plum pox virus strain Rankovic: curated Gene Ontology annotations
Source: UniProt-GOA
Evidence codes: ISS sequence or structural similarity

host cell cytoplasm (cellular component, GO:0030430)
- P17767 (Genome polyprotein): located in, ISS

host cell cytoplasmic vesicle (cellular component, GO:0044161)
- P17767: located in, ISS

host cell nucleus (cellular component, GO:0042025)
- P17767: located in, ISS
